Organism: Homo sapiens
Source: Enrichr library Rummagene signatures
Set type: gene sets mined from supplementary tables of open-access papers
Resource: https://rummagene.com/

Labelled down (239):
TPD52L1, SLC22A25, IQSEC2, HTR3A, CHRFAM7A, MGLL, TRAF7, OSMR, NEDD4L, MOCOS, HPD, RBPJ, SGK1, SRPK1, RIMS3, MAPK6, DOCK5, PROX1, RNF144B, PLEK2, NGEF, EZH2, NFE2L3, UBA7, EPHA1,
IGSF9, JUN, GPC1, NOL6, SLC22A9, PACS1, PLBD1, NET1, DUSP4, TNFRSF10A, PIWIL4, NRG4, KLF6, DAG1, SMAD1, CNN2, ZNF704, ZBTB16, SMARCD2, ITGA6, SMPDL3B, LYN, SP100, SPRY1, TCEA3,
IDE, TRAF4, SLC26A9, NR5A2, CTDSP1, FBXO25, EGFR, WWC1, FZD5, NUDT8, GSTA5, LRRK1, SLC16A7, MERTK, E2F1, NOSTRIN, TNFRSF10D, TSKU, PRR15, OTUD7B, CHRNA7, IQGAP2, SLC25A15, RNASE1, GALNT7,
GSTA2, HDAC11, FAM107B, NME1-NME2, NPAS2, MYBBP1A, LGR4, NME2P1, CILK1, GALNT6, EXOSC5, EPN3, PMEL, LTF, TPBG, PTPN14, SLC22A10, EIF4G1, LMO4, GNG2, SAMHD1, PPARD, SPTBN5, PSMB10, RTN4R,
TNFRSF10C, MPST, WDR77, LRRN1, OTX1, TNFRSF10B, RRAD, GFUS, RBM38, LRG1, TMPRSS2, MUC1, PRDM16, POU2AF1, H1-0, LNX2, GSTA3, TK1, MSRA, EPHB4, SIPA1, RIPK3, TCIRG1, FMO5, POLD4,
OVOL1, KLF4, ZNF444, TJP1, MMP14, ZFP36L1, MICALL1, HLA-DMA, SMAGP, TANC1, IRF5, GPRC5C, TLR3, HMGA1, UBD, MET, DUSP22, PRKCSH, MICA, EIF2AK3, TRIM45, PLA2G10, DAZAP1, SULT1A2, ERBB3,
FRMD8, PIEZO1, NEDD4, NFATC1, FRMD8P1, POLD1, PDP1, TRIM31, F2RL1, SEMA4G, TRPM4, YAP1, VTN, ZYX, FOXC1, RASGRP3, SULT1A1, CD24, LARGE1, USP54, REEP6, MTR, GPRC5A, TBC1D16, SLC25A37,
DLG3, IL27RA, SMO, NME2, UGT1A6, TCF3, RELB, SERPINB1, OASL, H6PD, SULT1A4, RHOD, RETSAT, SLC22A23, SH2D4A, KCNQ1, ITPKA, TGIF2, GSTA1, UBE2U, OTC, SGSH, OCLN, PLA2G1B, EDN1,
SMAD6, SLC41A1, IL1R2, ZFHX3, OSBPL3, TARBP2, DNASE1, RAB11FIP4, MARVELD3, SNX33, PRSS16, NFKB2, LGALS2, HOMER3, POLR2H, HAMP, TC2N, SAV1, TNNI2, ORAI1, FBP1, RAB27B, DOK7, MICB, FDXR,
TMEM97, SLC9A1, TM4SF1, EHD4, RAF1, ONECUT1, MLEC, SHANK2, MPV17L, SULT1A3, TRABD, NDOR1, RHOU, SLC19A1

Gene list: PMC6547541-13059 2019 1713 MOESM2 ESM.xlsx-Eig DN-Unnamed 26
Study: PMC6547541
